Organism: Homo sapiens
Source: Harmonizome dataset GWASdb SNP-Phenotype Associations
Set type: phenotype
Association: gene-phenotype associations by manual GWAS curation
Measurement: genetic association by data aggregation from genome-wide association and other genetic association studies

Genes (477):
SH2B3, PTPRD, IL33R, DSCAM, PLCB4, SYN3, PSD3, SBF2, CDH13, GLIS3, ROBO2, SORCS2, JAKMIP1, TSPAN5, PDE11A, DNMT3B, SGCZ, PPP2R2C, ACKR1, KIDINS220, FGD6, TNFRSF1A, ARHGAP44, EBF1, LOC284294,
DAB2IP, LRRC8B, PRTG, WDR36, GPC5, NEIL2, SLC13A1, PCNX2, MATN2, ESRRG, SPEF2, FGGY, PDE4D, TNXB, ZNF536, SCARA5, SOCS6, DOT1L, STAT4, FTCDNL1, OSBP2, LOC100129620, LRIG1, ARHGAP18, HS3ST2,
FLNB, ADAMTS18, ULK3, ALPK3, NFATC1, TGFA, CRYL1, WLS, MSANTD2, EGFLAM, PLCL1, GAS7, ATP6V1G3, CSMD1, SLC24A3, SNTG2, VRK1, ERGIC1, VAV3, DENND1C, KAZN, CCND3, DPP10, MACC1, NCOR2,
AKNAD1, GRM7, LOC100133207, CHODL, ALPL, STYK1, ANK3, TOM1, PRKN, CNTNAP2, CNTNAP5, CASC15, ULK4, MIR100HG, PCSK6, CTNNA2, ADAM23, LHPP, ASTN2, PLCG2, LDLRAD3, PTBP3, ANGPT1, ZNF486, TTC7A,
C12orf42, DACH1, ARHGEF28, SHLD1, TNS1, BMPER, TMEM131L, RDH10, C13orf42, VEPH1, MAPK4, GPR158, ARMC9, DOK6, TACR3, CCSER1, COL4A2, BEST3, SLIT3, CELF3, KCNMB2, LARGE1, N4BP2, POLE4, CARINH,
UTP6, KATNB1, SPTLC3, RBMS1, SPAG16, SLC6A6, TEX2, ZNF365, TRHDE, TRPV4, ARB2A, RASSF5, SPATA13, TECPR1, FAM184A, CDH4, GAS2, AGBL4, LOC100287651, ACOXL, ME3, SMARCA4, TMCO4, C9orf153, ERC1,
PTPRE, LOC339975, NLRC4, SLC30A6, THSD4, IKZF1, NAV1, PRKCZ, TNS3, AGAP1, MSH3, RD3, RARB, ATF3, GRIN2A, RABGAP1L, TEKTL1, LCP1, ZNF473, ABCA10, RNF220, FOXJ3, INSC, SORBS2, ITGAL,
PDZD2, SLC8A1, CSMD2, SCHIP1, WWOX, UNC5C, GPX6, SNX7, CDKN2A, ESR1, ZNF91, ITGB5, CCDC3, ALAD, ZDHHC2, ARHGEF10, FHDC1, LOC100128988, ZFP3, XYLT1, DLG2, SHCBP1, SFMBT2, FOXN3, TTC27,
IRAK2, EYS, NCKAP5, BSPRY, LINC01551, TRPV2, PLCL2, OR52E4, LRRC4C, ENPP1, PCDH15, CDHR2, PYCR2, FSTL5, IQGAP2, CENPO, CLDN10, FLJ16171, COL14A1, FRMD6, MB21D2, FGD3, N4BP1, ANKIB1, TMEM221,
NKAIN2, PPP2R2B, KCNH6, TP53TG1, CA10, DNMT3A, KHDRBS3, ABL1, ABCC3, ARHGAP15, PREX2, MICU1, PDE9A, MDN1, ALPK2, THSD7A, PCDH9, RGS22, EIF4E3, RTN4RL1, CRIM1, BCAS3, AAA1, MCPH1, PCP4,
SNRNP70, TMEM132C, THRB, AKAP9, DIAPH3, LRRC66, ASB2, SHISA9, PTGER3, SCAMP2, RBFOX1, LOC339166, NRROS, KCNQ5, LAMA2, ARHGEF18, IFI44L, PPAT, GPX5, NHERF1, VWF, GFRA1, EHD4, ACTR3, TYR,
PRMT8, PLCB1, STXBP5, TNFRSF18, RAB7A, DIRC3, FAM162A, NAV2, BTBD9, ASIC2, MCOLN2, SLC29A1, CPQ, FOXP1, RGR, CDCA7L, COX7B2, MAD1L1, TACR1, TAF1B, PHACTR2, PTPRN2, DAB1, TNRC18, CHMP2B,
BRD2, DCC, DOCK2, RGSL1, VRK3, C10orf90, TRAPPC8, EPS8L2, PKHD1, RELN, ADARB1, DLGAP1, PLEKHD1, EPHA4, CDKN1A, NGFR, SOX2-OT, WDFY4, PREP, C9orf72, FGF1, NUP93, LINC02389, KAT6B, TBC1D22A,
ADGRA2, MTHFD1, COPZ1, CDH11, LBP, MAML2, FGD4, DDAH1, TENM2, CPA6, MPPED2, CTIF, KLK11, NAT9, PRUNE2, HS6ST3, GRIK2, TMPRSS4, RBFOX3, KCNB2, WNT7A, ERC2, CSF1R, ABCG1, CARM1,
CROT, AKAP6, TRPM8, FBXO11, ZNF582, MYRIP, LOC100128554, KYNU, NALF1, MTPAP, ZNF608, ADCY10, MMP14, MRPL14, TAF8, ATXN3, GPC6, RASGRP1, STPG4, MYO10, EOGT, SEZ6L, AKAP13, RAMP1, C19orf38,
MDH1, TNR, GABRB3, GRK5, RDX, LIPC, ABCA1, ANO2, RORC, PDGFC, CBY2, ANKFN1, GNA14, ARID1B, PDSS2, HLA-F-AS1, BTRC, TUSC3, CRBN, CDH2, NTRK3, HECW1, PHF24, DISC1, HK1,
SETX, GFRA2, MAN1A1, RFX2, DNAH5, NOS1AP, SDK2, SGMS1, PREPL, SAXO1, RPGRIP1, FCAMR, DNAH14, SLC35D4, PKN1, GABRA4, CRHR1, MPI, CAPSL, FAM219B, FAM13C, LOC284395, MORN1, ARSB, SLC39A11,
CACNA1I, RIMBP2, SGCB, DENND1A, ARHGAP17, NRDC, RBM18, PLEKHA8P1, FOXH1, ZFTRAF1, BLK, DPYD, USP28, ANLN, MIPOL1, TRIM21, MCU, PRTFDC1, NRCAM, PDE1C, WNT3, MYOM2, FAM149A, PEBP4, PPFIA2,
EFCAB13, TMEM229B, PAFAH1B1, UBASH3A, GLRA3, ABCC4, NCOA4, TEKT5, C10orf88, IGSF10, PLSCR4, TNNT3, MEIS2, RCVRN, UGT1A1, CPNE8, CNTN5, LPCAT1, EGFR, RORA, KCNJ3, DPEP1, LRRK2, POU6F2, RMDN2,
ATRN, RPH3A

Gene list: abnormality of granulocytes
An abnormality of granulocytes. (Human Phenotype Ontology, HP_0001911)
Link: http://jjwanglab.org/gwasdb/gwasdb2/gwasdb2/go_trait/HP:0001911
